Organism: Homo sapiens
Source: Harmonizome dataset CCLE Cell Line Gene Mutation Profiles
Set type: cell line
Association: gene-cell line associations by mutation of gene in cell line
Measurement: gene mutation by hybrid capture sequencing

Genes (92):
LMTK1, PDE4DIP, GRIA3, CDK11B, HRAS, VEGFC, NF1, BCR, ITPR2, DDR2, MAP3K14, FLI1, EDN1, EIF4E, RECQL4, MAPK4, RSKR, FN1, CLTCL1, ADAM28, NEK3, CHIC2, AKAP12, KLK7, NSD1,
ITGA7, MCM3AP-AS1, BTG1, LRGUK, ILK, KMT2C, MAF, PMS2, PLK4, MAML2, TLK1, PAX3, EXT1, ATP13A5, HIF1A, MN1, ATR, CNTN6, AAK1, ADCK1, MAML3, MAPKAPK3, FLCN, MECOM, NR1H2,
STK31, EPHA6, NIPBL, NUP214, NIN, PGR, RBPJ, GSDME, NPM1, DACH1, HIPK4, TEC, CHRNA5, SSX1, RPS6KA5, AXL, CYP1B1, DYRK1A, MAP3K1, NFIA, FNBP1, TMEM123, ADAM17, CHD1, TRPS1,
LRP1B, RAG1, FGFR3, TP53BP1, HNF1A, ARID1A, AKAP9, ACACA, STK38L, CTNNA2, NFATC1, NCAM1, CXCL12, STK32C, RICTOR, PRKDC, MYLK

Gene set: SCC9
disease: squamous cell carcinoma (Cell Line Ontology, CLO_0008969)
